# Eye-corneal Keratocyte

Organism: Homo sapiens
Source: Enrichr library Tabula Sapiens
Set type: marker genes of a cell type
Resource: https://tabula-sapiens-portal.ds.czbiohub.org/

Genes (100):
ADH1B, APOD, B2M, C1R, C3, CEBPD, CLU, CST3, CXCL14, DCN, EEF1A1, EGR1, EIF1, FAU, FBLN1, FOS, FOSB, FTH1, FTL, GSN, HSP90AA1, IFITM3, IGFBP5, IGFBP6, IGFBP7,
JUN, MGP, MMP2, MT-ATP6, MT-CO1, MT-CO2, MT-CO3, MT-CYB, MT-ND1, MT-ND2, MT-ND3, MT-ND4, MT2A, PLA2G2A, PRELP, RPL11, RPL12, RPL13A, RPL14, RPL15, RPL18, RPL18A, RPL19, RPL21, RPL26,
RPL27A, RPL28, RPL29, RPL3, RPL30, RPL32, RPL34, RPL35, RPL35A, RPL36, RPL37, RPL37A, RPL39, RPL41, RPL5, RPL7A, RPL8, RPL9, RPLP1, RPLP2, RPS11, RPS13, RPS14, RPS15, RPS15A,
RPS16, RPS18, RPS19, RPS2, RPS21, RPS23, RPS24, RPS25, RPS27, RPS27A, RPS28, RPS29, RPS3, RPS3A, RPS4X, RPS6, RPS8, RPS9, S100A6, SERPING1, SLPI, TIMP3, TPT1, VIM, ZFP36
